Organism: Homo sapiens
Source: Enrichr library Reactome 2022
Set type: genes taking part in a curated pathway
Resource: https://reactome.org/download-data

Genes (453):
CCL3L1, NANOS2, CSF1R, CSF1, GSTA2, PDCD4, TNFRSF1B, BOLA2B, PSMD5, IL13RA1, GDNF, POU2F1, CCL5, CCND1, APP, SOX2, OSMR, CD86, IL38, CCL22, PSME1, TANK, P4HB, IL36RN, CLCF1,
NFKBIA, MAPK7, TGFB1, PSMB4, PIK3R2, MAPKAPK2, PSMB3, MAPK8, PIK3R3, CD36, CTF1, UBE2V1, FOXO3, RORC, RBX1, IFNLR1, MEF2C, NLRC5, PELI2, IL20RA, PTAFR, LRRC14, TAB2, MAPK1, MAP2K4,
USP18, CEBPD, PSMD14, MSN, PRKCA, PRTN3, MMP2, CRLF1, RAG2, PSMC2, IL13RA2, STAT5A, PPP2R5D, PSMD4, FN1, AGER, GATA3, IL1RAPL1, HIF1A, PTPN14, HMOX1, IL17C, CCL4, S100A12, BTRC,
TAB3, TOLLIP, IL9R, PSMB1, IL18, LONP1, POMC, PSMA2, ALPK1, ITGB1, IL10RB, IL2RA, PTPN4, IL22RA2, S100A9, STXBP2, NDN, PITPNA, PSMC1, IL12B, SYK, VPS72, IL6R, OPRD1, IRF4,
TCP1, MAPK9, MAPK14, PSMD10, PTPN6, IL9, CCR2, IFNL3, STAT2, TXLNA, AURKAIP1, MAP3K8, SEM1, COL1A2, PTPN7, TAB1, CREB1, PTPN23, JAK2, JAK1, TWIST1, IFNL1, SOS1, STAT5B, SOCS2,
PSMD12, IL4R, PSMA8, MUC1, IL27, LIF, MMP3, IL17RA, CCL19, GSDMD, SMARCA4, FYN, IRAK1, IFNG, CSF3, PTPRZ1, MAPKAPK3, TIMP1, STAT4, MMP1, TSLP, CASP3, TNIP2, PSMA3, MAP2K1,
SMAD3, SAA2, SNRPA1, ANXA2, RELA, MAPK10, IL10, CXCL1, FCER2, IL36B, CDKN1A, MAP3K7, CSF3R, CUL1, PIK3R1, CNTFR, HAVCR2, CCR5, IL15, IL33R, MAPK11, PELI3, PTPN13, CCL20, MYD88,
IL25, NKIRAS1, PTPN2, SQSTM1, SNAP25, IL31RA, LGALS9, IRS2, MAP2K7, CCL11, SOCS1, STX4, IKBIP, BCL2L1, PTPN5, TNFRSF1A, PSMB7, IL1RAP, TNF, IRAK4, HCK, AKT1, RNASEH2A, PSMB11, GSTO1,
IL36R, FSCN1, LAMA5, IL11, IL2, HSPA9, STX3, PPP2R1B, NOD1, HSP90B1, IL13, PPP2CB, PSMA6, RPS27A, IL23R, CBL, IL26, PKN2, VAMP7, UBA52, IL1R1, VEGFA, IL3, PPIA, IL1RN,
S1PR1, CLSTN1, IL2RG, RORA, CHUK, RPS6KA5, IFNL2, TOX4, CRKL, PSMD6, ICAM1, SOD1, N4BP1, CCR1, ZEB1, PSMA7, PSMD11, PSMD13, INPPL1, MCL1, IL5, HOXC13, PSMC6, IL3RA, MYC,
PPP2R1A, RPS6KA1, VAV1, NFKB1, RPLP0, FOXO1, TEC, SERPINB2, IL20, CSF2, IRAK3, JUN, IL31, BCL2, CD4, DUSP3, IL6, PIK3CA, PTPN11, MAPK3, LCN2, SKP1, MAP3K3, PSME4, RALA,
CXCL10, UBE2N, HSP90AA1, IL4, PTK2B, PSMB9, CASP1, BATF, IL17RC, ALOX5, LYN, CTSG, CRK, IL2RB, ITGAM, BLNK, IL27RA, NFKB2, MEF2A, CSF2RB, PSMD8, YES1, BIRC5, IKBKB, H3C13,
FGF13, FOS, RPS6KA2, IKBKG, VIM, CRLF2, IL15RA, USP14, PSMD3, PSMC4, IL34, TYK2, IL16, MAP2K3, NANOG, BRWD1, PSMF1, NFKBIB, DUSP6, FASLG, TRAF6, ALOX15, IL18RAP, CXCL2, PSMB10,
CA1, IL23A, IL1R2, GAB2, FBXW11, CD80, IRS1, IL22, CDC42, CAPZA1, PSMC3, CISH, VCAM1, PSMD7, IL5RA, PTPN18, SIGIRR, CCL2, PTPN9, SOS2, KCNH8, IL36G, VRK3, PPP2CA, IL32,
OPRM1, PELI1, IL12RB1, CCL3, LMNB1, IL7, RAPGEF1, IL20RB, PIK3CB, BCL6, CASP8, NKIRAS2, IL1A, PTPN20, STAT1, CNTF, HNRNPA2B1, IL12RB2, RIPK2, PSME2, ITGB2, PSMD2, INPP5D, IL24, YWHAZ,
F13A1, PTPN12, DUSP7, PSMA5, UBC, HNRNPF, RAP1B, SOCS3, ANXA1, MTAP, VAMP2, EBI3, SDC1, S100B, PSMB8, IL17RB, STAT6, IL11RA, UBB, IL10RA, CNN2, NLRX1, JAK3, CANX, SOCS5,
CXCL8, GRB2, PTGS2, STX1A, MMP9, NOD2, HNRNPDL, IL17RE, LIFR, IL18BP, ITGAX, RHOU, RAG1, MAP2K6, PSME3, IL33, TIFA, HMGB1, STAT3, IL19, IL36A, IL17F, FPR1, IL7R, HSPA8,
CSF2RA, LBP, IL22RA1, IL37, PSMC5, DUSP4, PSMB5, PSMB6, PSMB2, RPS6KA3, MAOA, PSMA4, IL6ST, IL1B, PSMD9, PSMA1, IL21, TBK1, TALDO1, IRAK2, TP53, IL21R, LCK, SHC1, IL18R1,
CCM2, IL12A, H3C7

Set: Signaling By Interleukins R-HSA-449147
